Compound: Amentoflavone
Species: Homo sapiens
Database: DSigDB
Evidence: ChEMBL activity

Targets (4):
- HPGD (15-hydroxyprostaglandin dehydrogenase): Potency 14125.4 nM
- MAPT (microtubule associated protein tau): Potency 14125.4 nM
- MCL1 (MCL1 apoptosis regulator, BCL2 family member): IC50 1634.07 nM
- VCP (valosin containing protein): IC50 8984.0 nM
